Organism: Homo sapiens
Source: PathWhiz, Enrichment Map gene sets

Genes (21):
- LSS (lanosterol synthase)
- FDPS (farnesyl diphosphate synthase)
- CYP51A1 (cytochrome P450 family 51 subfamily A member 1)
- DHCR24 (24-dehydrocholesterol reductase)
- FDFT1 (farnesyl-diphosphate farnesyltransferase 1)
- IDI1 (isopentenyl-diphosphate delta isomerase 1)
- NSDHL (NAD(P) dependent 3-beta-hydroxysteroid dehydrogenase NSDHL)
- SQLE (squalene epoxidase)
- MVK (mevalonate kinase)
- LIPA (lipase A, lysosomal acid type)
- MSMO1 (methylsterol monooxygenase 1)
- SOAT1 (sterol O-acyltransferase 1)
- HMGCR (3-hydroxy-3-methylglutaryl-CoA reductase)
- TM7SF2 (transmembrane 7 superfamily member 2)
- MVD (mevalonate diphosphate decarboxylase)
- EBP (EBP cholestenol delta-isomerase)
- HSD17B7 (hydroxysteroid 17-beta dehydrogenase 7)
- GGPS1 (geranylgeranyl diphosphate synthase 1)
- SC5D (sterol-C5-desaturase)
- ACAT2 (acetyl-CoA acetyltransferase 2)
- PMVK (phosphomevalonate kinase)

Pathway: Steroid Biosynthesis
Identifier: PW000050
